Organism: Schizosaccharomyces pombe
Source: PomBase single-locus phenotype annotations

Genes whose perturbation gives this phenotype (2):
- mid1 (anillin-related medial ring protein Mid1): mid1+ (wild_type, Overexpression, microscopy) PMID:10930468; dmf1-6 (unknown, Not assayed or wild type, microscopy) PMID:8946912
- clp1 (Cdc14 family protein phosphatase Clp1): clp1delta (deletion, microscopy) PMID:17032733

Phenotype: normal nucleus location
A physical cellular phenotype observed in the vegetative growth phase of the life cycle in which a cell has a nucleus in the normal location at the midpoint of the long axis of the cell.
Identifier: FYPO:0002070
Synonyms: normal nuclear location; normal nucleus location during vegetative growth; normal nucleus position; normally localized nucleus
Parent terms: is a normal subcellular component
